Phenotype: increased gastric adenocarcinoma incidence
Species: Mus musculus
Database: Mouse Genome Informatics, Mammalian Phenotype annotations of single-gene genotypes
Description: higher than normal incidence of a malignant neoplasm of epithelial cells in the stomach
Identifier: MP:0008010
Parent terms: is a increased adenocarcinoma incidence; is a increased stomach tumor incidence

Genes whose perturbation gives this phenotype (3):
- Lzts1 (leucine zipper, putative tumor suppressor 1): Lzts1<tm1Cro>/Lzts1<+> PMID:17349584; Lzts1<tm1Cro>/Lzts1<tm1Cro> PMID:17349584
- A4gnt (alpha-1,4-N-acetylglucosaminyltransferase): A4gnt<tm1Jnaka>/A4gnt<tm1Jnaka> PMID:22307328
- Tgfb1 (transforming growth factor, beta 1): Tgfb1<tm1Rif>/Tgfb1<tm1Rif> PMID:19022904
